Organism: Homo sapiens
Source: miEAA, miRTarBase mature

microRNAs (1):
hsa-miR-197-3p

microRNA set: IGF2-AS
